Organism: Homo sapiens
Source: ChEA3, ARCHS4 co-expression library
Content: the 300 genes whose expression follows the factor's most closely across public RNA-seq samples

Co-expressed genes (300):
TFDP3, ZNF833P, TAS2R7, RPL6P5, ZNF626, EIF4A2P2, SUPT20HL2, PRSS50, HSF5, ORC3, E2F6P2, ZNF442, U2AF2, CSNK1A1, ATXN7L3, HSPD1P7, GNB1, OR7D2, MINK1, TMEM259, TLE5, CHMP4B, NELFB, LHFPL5, BAG6,
TCF23, SDF4, SNRNP70, TMEM236, PRKACA, CIC, PPP1R9B, PRKCSH, NUCB1, ETF1P3, BTBD2, DLD, CAPNS1, SBF1, NFE2L1, TAOK2, CTDNEP1, MTND1P6, RAB35, TBL1XR1, PRELID3BP6, APH1A, SZRD1, PRPF19, MOGS,
HNRNPL, GNB2, SSX8P, CENPB, PPP1R12C, INPPL1, CHIAP1, DVL1, SKI, PBX2, CTCFL, SSX2B, GRINA, ZC3H7B, PRRC2A, ZNF969P, FMR1NB, EIF4E, ANAPC2, ZNF713, MAP7D1, ARHGDIA, ZNF675, DNAJC5, HNRNPUL2,
SCAF1, ZNF793, GANAB, CSNK1G2, AKT1, FAM221A, AEBP2, ERF, ATN1, INTS1, TMEM116, FAM168B, NACC1, FAM9B, FBRS, PKD1L2, ARF3, TOR1AIP2, ZNF568, SH3BP5L, ZNF468, UPF1, TRAF7, HDGF, ZMIZ2,
DNAJB2, MLLT1, SF1, MGAT4B, ZNF850, ZNF865, OLA1P3, MIER1, RAB5C, PIP5K1C, PNPLA6, ARFGAP1, PPP6R1, NOP9, GPR156, PLEKHM2, CARM1, LENG8, LCLAT1, SART1, PTPN23, NEURL4, CCDC90B, HNRNPUL1, ZBTB8B,
ZNF716, RO60, AP4S1, SPATA6L, SRSF6, TFE3, GTF2IP7, PKN1, LDHAL6CP, CCDC122, ULBP1, FLII, REXO1, RAB1B, GIT1, HCAR1, ZNF382, DCAF15, UBTF, CDC42BPB, PPP1CB, CACUL1, CALM3, INO80E, GNAI2,
CLSTN1, PTPA, MAPK8IP3, CA5A, NXNL2, CHPF2, OGFR, ISY1-RAB43, MORN3, FOXL2NB, MTA1, ZNF665, ZNF774, USP19, PRR12, FBXL19, ZNF891, TLK1, NPFFR1, EHBP1L1, LRRC74B, RNF187, GSK3A, TRAPPC2, DEPDC4,
ACIN1, MRPS17P1, CLUH, HNRNPUL2-BSCL2, ZNF99, MPRIP, PPP5D1P, SMC6, COPB1, TRIM73, GLIPR1L2, TBC1D9B, LMF2, GALR1, ZNF396, MOGAT3, LSM14B, F2RL3, USP5, SMG5, SRRM2, INF2, MAP2K2, KLF16, ZNF787,
THAP5, EEF2, ZNF195, RPS6KA4, SREBF2, GPBP1, ZNF100, ABHD17A, ANXA6, KDM5C, PPP3R1, MYH9, IQCF3, PCDHGA8, ANKRD52, ARHGEF2, PLXNB2, IZUMO2, CRTAP, LZTS2, KIR3DX1, STRN4, ACOXL, ZNF358, CLCN7,
PCDHA4, POU5F2, ZDHHC8, YKT6, MFN2, TPH2, MXD4, TMEM105, TSPY7P, RPL27AP, LAMP1, ZNF843, CA5B, ZNF598, HYKK, MAZ, ZDHHC15, WDTC1, TMEM266, TRIM8, SCRIB, HIRA, TERB1, CFAP69, LSM12,
GRK2, CATSPERB, SBNO2, SEPTIN9, NPM1P37, LRRC57, TMEM33, ZNF765, GLYR1, ATP1A4, PRR19, UBE2M, PGM3, SAR1A, NCMAP, LASP1, TLN1, ZNF674, CNOT1, TSPY6P, PLCG1, ZNF257, NCOR2, KANSL1L, AP3D1,
ZFAND3, ZNF426, SCYL1, NAE1, CLPTM1, ZNF662, SEPTIN14, PGBD4, ZNF91, ZNF320, RPL28, LRP10, WIZ, EIF4G1, DTWD1, MMS22L, P4HB, MAPK1IP1L, WDR47, CD81, DYNLL2, ZBTB3, DAB2IP, DELEC1, ARID2

Transcription factor: ZNF28 (zinc finger protein 28)
